Organism: Mus musculus
Source: Gene Ontology annotations
Aspect: biological process
Evidence codes: IBA biological aspect of ancestor; IEA electronic annotation; ISO sequence orthology; ISS sequence or structural similarity

Genes annotated directly (7):
- Cdc14a (CDC14 cell division cycle 14A): involved in, IBA
- Cdc14b (CDC14 cell division cycle 14B): involved in, IBA
- Cenpv (centromere protein V): involved in, IBA; IEA; ISO; ISS PMID:18772885
- Chmp3 (charged multivesicular body protein 3): involved in, ISO; IEA
- Cspp1 (centrosome and spindle pole associated protein 1): involved in, IEA; ISS; IBA; ISO
- Map10 (microtubule-associated protein 10): involved in, ISS; IBA; ISO
- Svil (supervillin): involved in, ISS

Genes annotated directly: involved in, IEA; ISO (7):
Sstr5, Cdc6, Gipc1, Tas1r2, Drd2, Cxcr5, Cdc25b

Genes annotated directly: involved in, ISO (12):
Cit, Drd3, Igf1r, Kif23, Kif3b, Mrgprb1, Mrgprb2, Rxfp3, Spast, Tas2r102, Tas2r121, Tas2r124

Genes annotated directly: involved in, ISS; IEA; ISO (11):
- Cul3 (cullin 3)
- Aurkb (aurora kinase B)
- Rhoa (ras homolog family member A)
- Pkn2 (protein kinase N2)
- Prkce (protein kinase C, epsilon)
- Cdc42 (cell division cycle 42)
- Pkp4 (plakophilin 4)
- Kif14 (kinesin family member 14)
- Ect2 (epithelial cell transforming 2)
- Racgap1 (Rac GTPase-activating protein 1)
- Kif20b (kinesin family member 20B)

Further genes annotated to more specific terms (10):
Cdca8, Arf6, Poldip2, Birc5, Wnk1, Rab11fip3, Nup62, Exoc7, Rab11a, Incenp

GO term: positive regulation of cytokinesis
Any process that activates or increases the frequency, rate or extent of the division of the cytoplasm of a cell, and its separation into two daughter cells.
Identifier: GO:0032467
Synonyms: up regulation of cytokinesis; up-regulation of cytokinesis; upregulation of cytokinesis
Parent terms: is a regulation of cytokinesis; is a positive regulation of cell division; is a positive regulation of cell cycle process
Regulates: positively regulates cytokinesis
Child terms with annotated genes: positive regulation of mitotic cytokinesis (13)
